Female Infertility
Homo sapiens, Rat Genome Database disease ontology annotations

Diminished or absent ability of a female to achieve conception.

Identifier: DOID:9007456
Synonyms: Female Sterility; Female Subfertility; female sub-fertility; postpartum sterility
Parent terms: is a infertility
Child terms with annotated genes: oocyte/zygote/embryo maturation arrest 1 (2); oocyte/zygote/embryo maturation arrest 2 (1); oocyte/zygote/embryo maturation arrest 3 (2); oocyte/zygote/embryo maturation arrest 4 (1); oocyte/zygote/embryo maturation arrest 5 (1); oocyte/zygote/embryo maturation arrest 6 (2); oocyte/zygote/embryo maturation arrest 7 (1); oocyte/zygote/embryo maturation arrest 8 (1); oocyte/zygote/embryo maturation arrest 9 (1); oocyte/zygote/embryo maturation arrest 10 (1); oocyte/zygote/embryo maturation arrest 11 (1); oocyte/zygote/embryo maturation arrest 12 (1); oocyte/zygote/embryo maturation arrest 13 (1); oocyte/zygote/embryo maturation arrest 14 (1); oocyte/zygote/embryo maturation arrest 15 (1); oocyte/zygote/embryo maturation arrest 16 (1); oocyte/zygote/embryo maturation arrest 17 (1); oocyte/zygote/embryo maturation arrest 18 (1); oocyte/zygote/embryo maturation arrest 19 (1); oocyte/zygote/embryo maturation arrest 20 (1); oocyte/zygote/embryo maturation arrest 21 (1); oocyte/zygote/embryo maturation arrest 22 (1); oocyte/zygote/embryo maturation arrest 23 (1); oocyte/zygote/embryo maturation arrest 24 (1); oocyte/zygote/embryo maturation arrest 25 (1); oocyte/zygote/embryo maturation arrest 26 (1)
Evidence codes: EXP inferred from experiment; IAGP association of genotype and phenotype; IDA direct assay; IEP expression pattern; IMP mutant phenotype; ISO sequence orthology

Genes annotated directly (50):
- CCNB3 (cyclin B3): IAGP from ClinVar PMID:37635245
- FSHB (follicle stimulating hormone subunit beta): EXP from CTD PMID:8220432
- CEBPA (CCAAT enhancer binding protein alpha): EXP from CTD PMID:21177758
- FANCC (FA complementation group C): ISO PMID:8704201
- MAPK1 (mitogen-activated protein kinase 1): EXP from CTD PMID:21177758
- PRL (prolactin): EXP from CTD PMID:19531635
- DHFR (dihydrofolate reductase): EXP from CTD PMID:17519396
- AHR (aryl hydrocarbon receptor): EXP from CTD PMID:36029422
- NR1I2 (nuclear receptor subfamily 1 group I member 2): EXP from CTD PMID:23710174
- CACNA2D2 (calcium voltage-gated channel auxiliary subunit alpha2delta 2): EXP from CTD PMID:14660671
- HSPA5 (heat shock protein family A (Hsp70) member 5): IMP PMID:22143970
- TSC2 (TSC complex subunit 2): ISO PMID:25189766
- HTRA2 (HtrA serine peptidase 2): ISO PMID:22976834
- DNMT3B (DNA methyltransferase 3 beta): EXP from CTD PMID:34773530
- MAPK3 (mitogen-activated protein kinase 3): EXP from CTD PMID:21177758
- LEPR (leptin receptor): EXP from CTD PMID:22265003
- TP53 (tumor protein p53): EXP from CTD PMID:22532853
- MOS (MOS proto-oncogene, serine/threonine kinase): IAGP PMID:34779126
- AFP (alpha fetoprotein): ISO PMID:12297623
- BMAL1 (basic helix-loop-helix ARNT like 1): EXP from CTD PMID:20200203
- CD9 (CD9 molecule): ISO PMID:10634790
- CYP17A1 (cytochrome P450 family 17 subfamily A member 1): EXP from CTD PMID:18645707
- RNF212B (ring finger protein 212B): IAGP from ClinVar PMID:25741868
- PAPPA (pappalysin 1): EXP from CTD PMID:20130263
- TUBB8 (tubulin beta 8 class VIII): IAGP from ClinVar PMID:25741868
- HSP90AB1 (heat shock protein 90 alpha family class B member 1): IDA PMID:19022436
- ITGA2 (integrin subunit alpha 2): ISO PMID:19146775
- CCN2 (cellular communication network factor 2): EXP from CTD PMID:21868453
- CENPF (centromere protein F): IAGP from ClinVar PMID:40885416
- CYP19A1 (cytochrome P450 family 19 subfamily A member 1): EXP from CTD PMID:14684609
- ADIPOR2 (adiponectin receptor 2): EXP from CTD PMID:22265003
- LEP (leptin): EXP from CTD PMID:22265003
- LEFTY2 (left-right determination factor 2): IEP PMID:10902804
- GSTM1 (glutathione S-transferase mu 1): IAGP PMID:25010410
- LHB (luteinizing hormone subunit beta): EXP from CTD PMID:9457942
- CEBPB (CCAAT enhancer binding protein beta): EXP from CTD PMID:21177758
- LIF (LIF interleukin 6 family cytokine): EXP from CTD PMID:23407384
- ODAD3 (outer dynein arm docking complex subunit 3): IAGP from ClinVar PMID:25741868
- BSG (basigin (Ok blood group)): ISO PMID:9559645
- NR2F2 (nuclear receptor subfamily 2 group F member 2): EXP from CTD PMID:17590085
- PROC (protein C, inactivator of coagulation factors Va and VIIIa): IDA PMID:24189967
- NR5A2 (nuclear receptor subfamily 5 group A member 2): EXP from CTD PMID:17409375
- SMO (smoothened, frizzled class receptor): EXP from CTD PMID:28560483
- ADIPOR1 (adiponectin receptor 1): EXP from CTD PMID:22265003
- MTHFR (methylenetetrahydrofolate reductase): EXP from CTD PMID:16679164
- NASP (nuclear autoantigenic sperm protein): ISO PMID:19219058
- AR (androgen receptor): EXP from CTD PMID:23710174
- TLE6 (TLE family member 6, subcortical maternal complex member): IAGP from ClinVar PMID:25741868
- ESR1 (estrogen receptor 1): EXP from CTD PMID:23710174
- ESR2 (estrogen receptor 2): EXP from CTD PMID:23710174; ISO PMID:28520870

Further genes annotated to more specific terms (23):
- ASTL (astacin like metalloendopeptidase)
- BTG4 (BTG anti-proliferation factor 4)
- CDC20 (cell division cycle 20)
- CHEK1 (checkpoint kinase 1)
- FBXO43 (F-box protein 43)
- KPNA7 (karyopherin subunit alpha 7)
- MEI1 (meiotic double-stranded break formation protein 1)
- NLRP2 (NLR family pyrin domain containing 2)
- NLRP5 (NLR family pyrin domain containing 5)
- NLRP7 (NLR family pyrin domain containing 7)
- PABPC1L (poly(A) binding protein cytoplasmic 1 like)
- PADI6 (peptidyl arginine deiminase 6)
- PANX1 (pannexin 1)
- PATL2 (PAT1 homolog 2)
- REC114 (REC114 meiotic recombination protein)
- TRIP13 (thyroid hormone receptor interactor 13)
- TUBA1C (tubulin alpha 1c)
- TUBA4A (tubulin alpha 4a)
- WEE2 (WEE2 oocyte meiosis inhibiting kinase)
- ZFP36L2 (ZFP36 like 2 zinc finger CCCH-type)
- ZP1 (zona pellucida glycoprotein 1)
- ZP2 (zona pellucida glycoprotein 2)
- ZP3 (zona pellucida glycoprotein 3)
